Organism: Homo sapiens
Source: Human Phenotype Ontology gene annotations

Genes with this phenotype in their diseases (16):
- ITGA3 (integrin subunit alpha 3): epidermolysis bullosa, junctional 7, with interstitial lung disease and nephrotic syndrome (OMIM:614748, 1/1)
- CAST (calpastatin): peeling skin-leukonuchia-acral punctate keratoses-cheilitis-knuckle pads syndrome (OMIM:616295, 1/4)
- ATR (ATR checkpoint kinase): familial cutaneous telangiectasia and oropharyngeal predisposition cancer syndrome (OMIM:614564, 1/12)
- KRT14 (keratin 14): Naegeli-Franceschetti-Jadassohn syndrome (ORPHA:69087, occasional)
- GJB6 (gap junction protein beta 6): Clouston syndrome (OMIM:129500)
- HLA-C (major histocompatibility complex, class I, C): psoriasis 1 (OMIM:177900)
- FZD6 (frizzled class receptor 6): nonsyndromic congenital nail disorder 1 (OMIM:161050, 3/3)
- JUP (junction plakoglobin): Naxos disease (OMIM:601214)
- WNT10A (Wnt family member 10A): Schopf-Schulz-Passarge syndrome (OMIM:224750)
- UROD (uroporphyrinogen decarboxylase): familial porphyria cutanea tarda (OMIM:176100)
- CDSN (corneodesmosin): peeling skin syndrome 1 (OMIM:270300, 1/4)
- PPP1R13L (protein phosphatase 1 regulatory subunit 13 like): arrhythmogenic cardiomyopathy with variable ectodermal abnormalities (OMIM:620519, 1/13)
- IFIH1 (interferon induced with helicase C domain 1): Singleton-Merten syndrome 1 (OMIM:182250)
- KRT74 (keratin 74): ectodermal dysplasia 7, hair/nail type (OMIM:614929, 4/4)
- DSG1 (desmoglein 1): palmoplantar keratoderma i, striate, focal, or diffuse (OMIM:148700, 1/1)
- KRT85 (keratin 85): ectodermal dysplasia 4, hair/nail type (OMIM:602032)

Further genes annotated to more specific terms (5):
KRT5, LAMA3, COL7A1, ITGB4, HOXC13

Phenotype: Onycholysis
Detachment of the nail from the nail bed.
Identifier: HP:0001806
Synonyms: Detachment of nail; Oncholysis
Parent terms: is a Abnormal nail attachment
Child terms with annotated genes: Recurrent loss of toenails and fingernails (2); Onychomadesis (2); Onycholysis of fingernails (2)
